Organism: Homo sapiens
Source: Enrichr library Rare Diseases AutoRIF ARCHS4 Predictions
Set type: genes associated with a disease
Resource: https://amp.pharm.mssm.edu/geneshot/

Genes (200):
MVP, ANXA11, SLK, MYO9B, HEG1, WNK1, N4BP1, TNS3, CDC42BPB, HIVEP2, ATXN7L3, CDC50A, PACSIN2, PCNX1, CIC, PXDC1, TFE3, PBX2, DENND5A, EFEMP2, KLF13, TPCN1, FAM120A, ARHGEF11, PICALM,
MPRIP, SPTBN1, ECE1, BACH1, EPG5, PPP3R1, NOTCH2, OGFR, LAMB1, ISY1-RAB43, MACF1, ZDHHC5, SDF4, ARHGEF2, SASH1, INPPL1, AHNAK, ADGRA2, FNDC3B, USP12, TRAM2, SBNO2, LAMB2, NCOR2, OGFRL1,
LAMC1, NEK7, CTDSP2, TMBIM1, TIMP2, MAPKAPK2, PNPLA6, FOSL2, MINK1, DNM2, ESYT2, ADAR, PLEKHM2, ZSWIM8, UBR4, TACC1, ACTN1, TBC1D2B, SZRD1, HTT, AFF4, NID1, ARHGAP31, IL13RA1, ZC3H7B,
RAB35, ITGB1, TGOLN2, ARAP1, SNX33, MYOF, GNAI2, SEC16A, SUPT6H, RNF169, ANKRD52, FBRS, DDR2, IQGAP1, MOGS, ELL, SBF1, JCAD, IGF2R, ATRN, LTBP2, ELF4, PACS1, RXRA, CMTR1,
ZFP91, TRIP12, PPP1R12C, ZYX, GNS, GPR107, SEPTIN9, INF2, SIRPA, GAK, KIF13A, TMEM131, MARF1, SP1, MAP3K3, RIC1, ZNF592, HDAC7, ANXA6, TGFBR2, PPP1R18, MLLT6, H6PD, CTDSP1, STAT6,
LRP1, FLNA, IL6ST, TMEM63B, TEP1, EHBP1L1, CHPF2, TNIP1, MSN, RAPGEF1, MGAT1, NFE2L1, BLTP2, WDR26, MYH9, ANO6, SLC12A4, TRAPPC10, HDLBP, FSTL1, ATP2B4, LRP10, DDX17, MICAL2, SH3BP5L,
MMP14, UPF1, SRRM2, CHMP4B, RALGAPB, NDST1, ATP11B, ACTR2, PALM2AKAP2, SNX18, WDR1, FLII, NUCB1, TRIM25, TAOK2, TPM4, TGFB1, WDTC1, SNX9, SEC61A1, LAMP1, MGAT5, NIBAN2, RRBP1, WDR81,
KDM5C, SUN2, STAT3, EVC, NOP9, TMEM127, ABCC1, STRN, SH3PXD2A, ACIN1, FURIN, LASP1, EPAS1, KDM2A, PPP1R9B, MRC2, PLXND1, ATP13A3, PPARD, SKI, TLN1, MCL1, KHNYN, PTPRJ, VASP

Gene set: Costello syndrome
